Phenotype: thymus
Species: Danio rerio
Database: ZFIN single-gene phenotypes, by affected structure or process
Description: Paired organ where maturation of T-lymphocytes occurs. The adult thymus located on the dorsomedial aspect of the branchial cavity above the third pharyngeal cartilage.  The thymus undergoes a period of rapid growth beginning at about the third week and continuing for several more weeks. Accompanying this growth is a dramatic change in the shape of the thymus. It is ovoid initially and then starts to grow dorsally along the skull, forming a characteristic protrusion. During this growth period the adult pattern of rag1-positive cortex and rag1-negative medulla becomes established. The  protrusions diminish with age and the thymus gradually shrinks; at two years, the thymus is again confined to the pharynx with minimal if any protrusion.
Identifier: ZFA:0001078
Parent terms: is a anatomical entity; is a compound organ; part of immune system
Child terms with annotated genes: thymic epithelium (4); pro-T cell (9)
Aspect: zebrafish anatomy

Genes whose perturbation gives this phenotype (124):
- agtpbp1 (ATP/GTP binding carboxypeptidase 1): (decreased amount) agtpbp1<fcc301Gt/fcc301Gt> ZDB-PUB-150715-18; (decreased amount) WT + MO3-agtpbp1 + MO4-tp53 ZDB-PUB-150715-18
- apoc2 (apolipoprotein C2): (decreased amount) apoc2<sd38/sd38> (AB) ZDB-PUB-180405-10; (lymphocyte decreased amount) apoc2<sd38/sd38> (AB) ZDB-PUB-180405-10; (hematopoietic multipotent progenitor cell decreased amount) apoc2<sd38/sd38>; la2Tg ZDB-PUB-180405-10
- arl4aa (ARF like GTPase 4Aa): (decreased distribution) arl4aa<hku1/+> ZDB-PUB-200403-200; (decreased distribution) arl4aa<hku1/hku1> ZDB-PUB-200403-200; (decreased distribution) WT + MO1-arl4aa ZDB-PUB-200403-200
- asm: (epithelial cell decreased thickness) asm<cz20/cz20> (AB) ZDB-PUB-080902-16
- atm (ATM serine/threonine kinase): (decreased distribution) atm<zf3863/zf3863> (TU) ZDB-PUB-220226-4
- bcl11ba (BCL11 transcription factor B a): (thrombocyte absent) la2Tg + MO1-bcl11ba ZDB-PUB-161215-12
- bcl6aa (BCL6 transcription repressor aa): (decreased distribution) bcl6aa<mdu21/+> ZDB-PUB-221118-17; (decreased distribution) bcl6aa<mdu21/mdu21> ZDB-PUB-221118-17; (leukocyte decreased amount) bcl6aa<mdu21/+> ZDB-PUB-221118-17; 3 more
- bif1.1 (BMP-inhibitory-factor 1.1): (absent) AB + MO1-bif1.1 ZDB-PUB-190308-4
- bloc1s2 (biogenesis of lysosomal organelles complex 1 subunit 2): (lymphoid progenitor cell increased amount) bloc1s2<ioz8/ioz8> ZDB-PUB-161011-12
- cam: (epithelial cell decreased thickness) cam<cz32/cz32> (AB) ZDB-PUB-080902-16
- ccl25a (C-C motif chemokine ligand 25a): (lacks parts or has fewer parts of type lymphocyte) fr101Tg; fr103Tg + MO2-ccl25a ZDB-PUB-120223-12
- ccr9a (C-C motif chemokine receptor 9a): (absent) WT + MO1-ccr9a ZDB-PUB-150825-50; (decreased amount) ccr9a<zf3332/zf3332> ZDB-PUB-190913-5; (hematopoietic stem cell decreased amount) ccr9a<zf3332/zf3332>; cq22Tg ZDB-PUB-190913-5
- cftr (CF transmembrane conductance regulator): (decreased amount) cftr<scu102/scu102> ZDB-PUB-210506-7
- chd7 (chromodomain helicase DNA binding protein 7): (apoptotic process increased process quality) AB + MO2-chd7 ZDB-PUB-180122-2; (T cell decreased amount) zdf8Tg + MO2-chd7 ZDB-PUB-180122-2; (decreased amount) AB + MO1-chd7 ZDB-PUB-180122-2; 7 more
- chtf18 (CTF18, chromosome transmission fidelity factor 18 homolog (S. cerevisiae)): (T cell decreased amount) TL + MO1-chtf18 ZDB-PUB-250304-3
- cisha (cytokine inducible SH2 containing protein a): (lymphocyte increased amount) WT + MO2-cisha ZDB-PUB-140520-13
- clasp2 (cytoplasmic linker associated protein 2): (decreased distribution) clasp2<hu902/hu902>; is5Tg; la2Tg (AB/TL) ZDB-PUB-220616-8; (hematopoietic multipotent progenitor cell decreased amount) clasp2<hu902/hu902>; is5Tg; la2Tg (AB/TL) ZDB-PUB-220616-8; (decreased distribution) clasp2<hu901/hu901>; is5Tg; la2Tg (AB/TL) ZDB-PUB-220616-8; 1 more
- crcp (CGRP receptor component): (absent) crcp<hkz8/hkz8> ZDB-PUB-160507-8; (hematopoietic multipotent progenitor cell absent) crcp<hkz8/hkz8> ZDB-PUB-160507-8; (T cell absent) crcp<hkz8/hkz8> ZDB-PUB-160507-8; 1 more
- crlf2 (cytokine receptor like factor 2): (decreased amount) TL + MO1-crlf2 ZDB-PUB-191212-33
- csf1rb (colony stimulating factor 1 receptor, b): (pro-T cell decreased amount) csf1rb<hkz50/hkz50> ZDB-PUB-220726-30
- cxcl12b (C-X-C motif chemokine ligand 12b): (has fewer parts of type lymphocyte) fr101Tg; fr103Tg + MO2-cxcl12b ZDB-PUB-120223-12
- cyria (CYFIP related Rac1 interactor A): (increased size) AB + MO1-fam49a ZDB-PUB-161110-6; (increased distribution) AB + MO1-fam49a ZDB-PUB-161110-6
- ddx46 (DEAD-box helicase 46): (lymphoid progenitor cell absent) ddx46<hi2137Tg/hi2137Tg> ZDB-PUB-130605-3
- dhx15 (DEAH-box helicase 15): (decreased amount) dhx15<zf3775/zf3775> (AB) ZDB-PUB-210603-48
- dlst (dihydrolipoamide S-succinyltransferase): (decreased amount) dlst<hi1903cTg/hi1903cTg>; zdf8Tg ZDB-PUB-160216-7
- dnmt1 (DNA methyltransferase 1): (decreased amount) dnmt1<t25501/t25501> ZDB-PUB-200626-19; (lymphocyte absent) dnmt1<rj794/rj794> (TU) ZDB-PUB-150418-1
- dnmt3bb.1 (DNA methyltransferase 3 beta, tandem duplicate b.1): (decreased amount) dnmt3bb.1<y258/y258> ZDB-PUB-160128-4
- drc9 (dynein regulatory complex subunit 9): (decreased amount) WT + MO1-drc9 ZDB-PUB-140513-54
- dre-mir-462 (microRNA 462): (absent) WT + MO1-dre-mir-462 ZDB-PUB-181127-30
- dre-mir-731 (microRNA 731): (absent) WT + MO1-dre-mir-731 ZDB-PUB-181127-30
- e2f1 (E2F transcription factor 1): (T cell increased amount) zf411Tg + MO1-e2f1 ZDB-PUB-171213-5
- elmo1 (engulfment and cell motility 1 (ced-12 homolog, C. elegans)): (T cell migration decreased rate) elmo1<szy103/szy103>; hkz016tTg/hkz016tTg ZDB-PUB-220108-4; (T cell decreased amount) elmo1<szy103/szy103> ZDB-PUB-220108-4; (T cell migration decreased rate) elmo1<szy103/szy103> ZDB-PUB-220108-4
- eps15l1b (epidermal growth factor receptor pathway substrate 15 like 1b): (decreased amount) WT + MO1-eps15l1b + MO4-tp53 ZDB-PUB-150715-18; (decreased amount) eps15l1b<fcc436p1Gt/fcc436p1Gt> ZDB-PUB-150715-18
- etv6 (ETS variant transcription factor 6): (decreased amount) WT + MO2-etv6 ZDB-PUB-141005-5; (decreased amount) WT + MO1-etv6 ZDB-PUB-141005-5
- ext2 (exostosin glycosyltransferase 2): (decreased volume) ext2<to273b/to273b>; la6Tg ZDB-PUB-170204-9
- extl3 (exostosin like glycosyltransferase 3): (decreased amount) extl3<tm70g/tm70g>; la6Tg ZDB-PUB-170204-9; (decreased distribution) extl3<tm70g/tm70g>; la6Tg ZDB-PUB-170204-9; (decreased volume) extl3<tm70g/tm70g>; la6Tg ZDB-PUB-170204-9
- ezh1 (enhancer of zeste 1 polycomb repressive complex 2 subunit): (increased amount) AB + MO1-ezh1 ZDB-PUB-210622-27
- ezh2 (enhancer of zeste 2 polycomb repressive complex 2 subunit): (absent) ezh2<sa1199/sa1199> ZDB-PUB-180223-19; (absent) ezh2<sa1199/sa1199>; hkz04tTg ZDB-PUB-180223-19
- fam76b (family with sequence similarity 76 member B): (decreased distribution) fam76b<zf4124/zf4124> (TU) ZDB-PUB-231015-70; (decreased size) fam76b<zf4124/zf4124> (TU) ZDB-PUB-231015-70
- foxn1 (forkhead box N1): (decreased distribution) foxn1<fr107/fr107>; fr101Tg (TU) ZDB-PUB-231002-57; (decreased amount) foxn1<fr107/fr107> (TU) ZDB-PUB-231002-57; (cell population proliferation decreased occurrence) WT + MO3-foxn1 ZDB-PUB-121210-2; 7 more
- fsd1 (fibronectin type III and SPRY domain containing 1): (decreased amount) AB + MO1-fsd1 ZDB-PUB-190425-9; (decreased amount) fsd1<ioz104/ioz104> ZDB-PUB-190425-9
- gba1 (glucosylceramidase beta 1): (macrophage increased amount) gba1<sh391/sh391> (TL) ZDB-PUB-150918-13; (macrophage morphology) gba1<sh391/sh391> (TL) ZDB-PUB-150918-13
- gemin5 (gem nuclear organelle associated protein 5): (decreased amount) gemin5<t26393/t26393> ZDB-PUB-161124-3; (decreased amount) gemin5<t26393/t26393>; fr101Tg ZDB-PUB-161124-3; (T cell absent) gemin5<t26393/t26393> ZDB-PUB-161124-3; 1 more
- gpr183a (G protein-coupled receptor 183a): (decreased amount) gpr183a<ioz9/ioz9> (AB/TU) ZDB-PUB-170214-118
- heg1 (heart development protein with EGF like domains 1): (decreased size) WT + MO1-heg1 ZDB-PUB-110823-3; (hematopoietic multipotent progenitor cell decreased amount) WT + MO1-heg1 ZDB-PUB-110823-3
- hlx1 (H2.0 like homeo box 1): (decreased amount) TU + MO1-hlx1 ZDB-PUB-180808-9
- ikzf1 (IKAROS family zinc finger 1 (Ikaros)): (lacks all parts of type lymphocyte) ikzf1<t24980/t24980>; fr101Tg ZDB-PUB-120223-12; (hematopoietic stem cell decreased amount) ikzf1<zf3330/zf3330>; la2Tg ZDB-PUB-190913-5; (lacks parts or has fewer parts of type lymphocyte) ikzf1<t24980/t24980>; fr101Tg ZDB-PUB-120223-12; 8 more
- il15 (interleukin 15): (decreased amount) TL + MO2-il15 ZDB-PUB-191212-33
- il2 (interleukin 2): (decreased amount) TL + MO2-il2 ZDB-PUB-191212-33
- il2rga (interleukin 2 receptor subunit gamma a): (decreased amount) WT + MO2-il2rga ZDB-PUB-151122-1; (decreased distribution) il2rga<mdu1/mdu1> ZDB-PUB-220227-11; (T cell decreased distribution) il2rga<mdu2/mdu2> ZDB-PUB-220227-11; 6 more
- il7 (interleukin 7): (decreased amount) TL + MO2-il7 ZDB-PUB-191212-33; (decreased amount) il7<fr106/fr106>; fr101Tg/fr101Tg ZDB-PUB-191212-33; (lymphoid progenitor cell decreased amount) il7<fr106/fr106>; fr101Tg/fr101Tg ZDB-PUB-191212-33
- il7r (interleukin 7 receptor): (cellularity) il7r<t21380/t21380> ZDB-PUB-110524-12; (decreased amount) il7r<t21380/t21380> ZDB-PUB-191212-33; (has fewer parts of type pro-T cell) il7r<t21380/t21380> ZDB-PUB-110524-12; 3 more
- irf4a (interferon regulatory factor 4a): (decreased amount) irf4a<zf3333/zf3333> ZDB-PUB-190913-5; (leukocyte decreased distribution) hkz04tTg + MO1-irf4a ZDB-PUB-150825-50; (leukocyte decreased amount) hkz04tTg + MO1-irf4a ZDB-PUB-150825-50; 8 more
- jak1 (Janus kinase 1): (cellularity) jak1<t22598/t22598> ZDB-PUB-110524-12; (hypoplastic) jak1<t22598/t22598> ZDB-PUB-110524-12; (lacks parts or has fewer parts of type pro-T cell) jak1<t22598/t22598> ZDB-PUB-110524-12
- jak3 (Janus kinase 3 (a protein tyrosine kinase, leukocyte)): (decreased amount) WT + MO2-jak3 ZDB-PUB-151122-1; (decreased distribution) jak3<mdu9/mdu9> ZDB-PUB-221028-19; (decreased amount) jak3<mdu9/mdu9> ZDB-PUB-221028-19; 5 more
- jas: (epithelial cell decreased thickness) jas<cz18/cz18> (AB) ZDB-PUB-080902-16
- kif2c (kinesin family member 2C): (decreased distribution) AB + MO1-kif2c ZDB-PUB-200502-3
- kitb (KIT proto-oncogene, receptor tyrosine kinase b): (decreased amount) AB + MO1-kitb ZDB-PUB-180522-1
- klf2a (KLF transcription factor 2a): (hematopoietic multipotent progenitor cell decreased amount) WT + MO1-klf2a ZDB-PUB-110823-3
- klf9 (KLF transcription factor 9): (T cell decreased amount) hkz04tTg + MO1-klf9 ZDB-PUB-171004-6
- kri1 (KRI1 homolog): (hematopoietic stem cell decreased amount) kri1<cas002/cas002> ZDB-PUB-150704-3
- krit1 (KRIT1 ankyrin repeat containing): (decreased size) WT + MO2-krit1 ZDB-PUB-110823-3; (hematopoietic multipotent progenitor cell decreased amount) WT + MO2-krit1 ZDB-PUB-110823-3
- lpla (lipoprotein lipase a): (lymphocyte decreased amount) lpla<sd51/sd51> (AB) ZDB-PUB-180405-10; (decreased amount) lpla<sd51/sd51> (AB) ZDB-PUB-180405-10
- lsm8 (LSM8 homolog, U6 small nuclear RNA associated): (decreased amount) lsm8<fr100/fr100>; fr101Tg ZDB-PUB-161124-3; (decreased amount) lsm8<fr100/fr100> ZDB-PUB-161124-3; (lymphoid progenitor cell decreased amount) lsm8<fr100/fr100>; fr101Tg ZDB-PUB-161124-3
- ltv1 (LTV1 ribosome biogenesis factor): (hematopoietic multipotent progenitor cell decreased amount) ltv1<swu54/swu54> (TU) ZDB-PUB-211026-10; (hematopoietic stem cell decreased amount) ltv1<swu54/swu54> (TU) ZDB-PUB-211026-10; (decreased distribution) ltv1<swu54/swu54> (TU) ZDB-PUB-211026-10
- mcm2 (minichromosome maintenance complex component 2): (epithelial cell decreased amount) WT + MO1-mcm2 ZDB-PUB-121210-2; (decreased size) WT + MO1-mcm2 ZDB-PUB-121210-2; (cell population proliferation decreased occurrence) WT + MO1-mcm2 ZDB-PUB-121210-2
- mecom (MDS1 and EVI1 complex locus): (T cell decreased amount) TU + MO5-mecom + MO6-mecom ZDB-PUB-160918-1
- med14 (mediator complex subunit 14): (pro-T cell decreased distribution) TL + MO2-med14 ZDB-PUB-220816-4; (T cell differentiation in thymus decreased process quality) TL + MO2-med14 ZDB-PUB-220816-4; (thymic epithelium decreased distribution) TL + MO2-med14 ZDB-PUB-220816-4; 2 more
- mettl3 (methyltransferase like 3): (has fewer parts of type T cell) ioz1Tg; s896Tg + MO1-mettl3 ZDB-PUB-170905-1; (lymphocyte decreased amount) ioz1Tg; s896Tg + MO1-mettl3 ZDB-PUB-170905-1
- mir142a (microRNA 142a): (decreased amount) mir142a<ioz13/ioz13> ZDB-PUB-170214-237
- mir223 (microRNA 223): (hematopoietic multipotent progenitor cell increased amount) mir223<ya304/ya304> ZDB-PUB-170330-6; (hematopoietic multipotent progenitor cell increased amount) mir223<ya303/ya303> ZDB-PUB-170330-6
- myb (MYB proto-oncogene, transcription factor): (absent) myb<t25127/t25127> ZDB-PUB-180705-4
- naca (nascent polypeptide associated complex subunit alpha): (lacks all parts of type lymphoid progenitor cell) la2Tg + MO3-naca ZDB-PUB-150929-13; (lymphoid progenitor cell absent) naca<t30953/t30953> ZDB-PUB-150929-13; (absent) naca<t30953/t30953> ZDB-PUB-150929-13
- ndrg1b (N-myc downstream regulated 1b): (decreased distribution) AB + MO1-ndrg1b ZDB-PUB-161110-6; (decreased size) AB + MO1-ndrg1b ZDB-PUB-161110-6
- npas4l (neuronal PAS domain protein 4 like): (absent) npas4l<m378> ZDB-PUB-021014-1; (morphology) npas4l<m378/m378> ZDB-PUB-070629-21
- nr3c1 (nuclear receptor subfamily 3, group C, member 1 (glucocorticoid receptor)): (T cell decreased amount) nr3c1<s357/s357> ZDB-PUB-170720-18
- nucleolin (nucleolin multifunctional protein): (decreased distribution) ncl<ioz118/ioz118> ZDB-PUB-200807-11
- osmr (oncostatin M receptor): (decreased amount) AB + MO1-osmr ZDB-PUB-180522-1
- pak1 (p21 protein (Cdc42/Rac)-activated kinase 1): (pro-T cell decreased amount) WT + MO1-pak1 ZDB-PUB-200403-146; (T cell decreased amount) WT + MO1-pak1 ZDB-PUB-200403-146
- pbx4 (pre-B-cell leukemia transcription factor 4): (aplastic) pbx4<b557/b557> ZDB-PUB-000927-4
- pdgfra (platelet-derived growth factor receptor, alpha polypeptide): (decreased amount) WIK + MO1-pdgfra ZDB-PUB-170411-2; (decreased amount) pdgfra<b1059/b1059> ZDB-PUB-170411-2
- phf6 (PHD finger protein 6): (increased size) phf6<cmg105/+>; zdf8Tg ZDB-PUB-201201-2; (increased amount) phf6<cmg105/+>; zdf8Tg ZDB-PUB-201201-2; (increased amount) AB + MO2-phf6 ZDB-PUB-201201-2
- polr3h (polymerase (RNA) III (DNA directed) polypeptide H): (T cell absent) AB + MO1-polr3h ZDB-PUB-160507-8; (absent) AB + MO1-polr3h ZDB-PUB-160507-8
- polr3k (polymerase (RNA) III (DNA directed) polypeptide K): (absent) AB + MO1-polr3k ZDB-PUB-160507-8; (T cell absent) AB + MO1-polr3k ZDB-PUB-160507-8
- prkdc (protein kinase, DNA-activated, catalytic subunit): (decreased amount) prkdc<yu27/yu27> (AB) ZDB-PUB-160828-5
- prmt5 (protein arginine methyltransferase 5): (decreased amount) mu271Tg/mu271Tg; sd32Tg/sd32Tg + MO1-prmt5 ZDB-PUB-210622-52
- rac2 (Rac family small GTPase 2): (leukocyte decreased amount) WT + MO1-rac2 + MO2-rac2 ZDB-PUB-200403-146; (T cell decreased amount) hkz04tTg + MO1-rac2 + MO2-rac2 ZDB-PUB-200403-146; (decreased amount) WT + MO1-rac2 + MO2-rac2 ZDB-PUB-200403-146; 2 more
- rag2 (recombination activating gene 2): (has extra parts of type fat cell) rag2<fb101/fb101> (AB) ZDB-PUB-140722-20; (morphology) rag2<fb101/fb101> (AB) ZDB-PUB-140722-20; (has fewer parts of type T cell) rag2<fb101/fb101> (AB) ZDB-PUB-140722-20; 1 more
- rap1b (RAP1B, member of RAS oncogene family): (decreased amount) rap1b<ncv124/ncv124> ZDB-PUB-190423-3
- rb1 (retinoblastoma 1): (T cell decreased amount) rb1<sm11/sm11>; zf411Tg ZDB-PUB-171213-5; (lymphocyte decreased amount) rb1<sm11/sm11> ZDB-PUB-171213-5; (anatomical region increased amount) rb1<sm11/sm11> ZDB-PUB-171213-5; 3 more
- rpl10a (ribosomal protein L10a): (decreased amount) WT + MO3-rpl10a ZDB-PUB-200624-5
- rpl22 (ribosomal protein L22): (apoptotic process increased occurrence) cz2Tg + MO1-rpl22 ZDB-PUB-130312-35
- rps19 (ribosomal protein S19): (T cell decreased amount) rps19<zf556/zf556> ZDB-PUB-140728-17
- rspo1 (R-spondin 1): (T cell absent) rspo1<y135/y135> ZDB-PUB-170115-5; (T cell absent) WT + MO3-rspo1 ZDB-PUB-170115-5
- runx1 (RUNX family transcription factor 1): (absent) runx1<hg1/hg1>; ox1Tg; s896Tg ZDB-PUB-190810-3; (decreased amount) runx1<hg1/hg1> ZDB-PUB-201212-14
- sart3 (spliceosome associated factor 3, U4/U6 recycling protein): (epithelial cell decreased thickness) sart3<cz3/cz3> (AB) ZDB-PUB-080902-16; (decreased distribution) sart3<sm471/sm471>; la2Tg ZDB-PUB-211007-2; (decreased distribution) sart3<sm471/sm471> ZDB-PUB-211007-2; 3 more
- slc39a6 (solute carrier family 39 member 6): (decreased amount) slc39a6<zf3165/zf3165>; zf411Tg ZDB-PUB-190312-2; (apoptotic process increased occurrence) slc39a6<zf3165/zf3165> ZDB-PUB-190312-2; (decreased amount) slc39a6<zf3165/zf3165> ZDB-PUB-190312-2
- smarca5 (SNF2 related chromatin remodeling ATPase 5): (decreased distribution) smarca5<zko1049a/zko1049a> ZDB-PUB-200807-11
- smchd1 (structural maintenance of chromosomes flexible hinge domain containing 1): (decreased distribution) ioz1Tg; pku6Tg + MO1-smchd1 ZDB-PUB-190507-6; (decreased amount) ioz1Tg; pku6Tg + MO1-smchd1 ZDB-PUB-190507-6; (decreased amount) TU + MO1-smchd1 ZDB-PUB-190507-6; 2 more
- snapc3 (small nuclear RNA activating complex, polypeptide 3): (decreased amount) snapc3<t26426/t26426> ZDB-PUB-161124-3
- socs1a (suppressor of cytokine signaling 1a): (lymphoid progenitor cell decreased amount) fr101Tg + MO3-socs1a ZDB-PUB-170308-8; (T cell decreased amount) TU + MO3-socs1a ZDB-PUB-170308-8; (decreased size) WT + MO1-socs1a ZDB-PUB-110425-8
- socs1b (suppressor of cytokine signaling 1b): (T cell decreased amount) TU + MO1-socs1b ZDB-PUB-170308-8
- socs3a (suppressor of cytokine signaling 3a): (T cell decreased amount) TU + MO2-socs3a ZDB-PUB-170308-8
- socs3b (suppressor of cytokine signaling 3b): (T cell increased amount) TU + MO1-socs3b ZDB-PUB-170308-8
- sox10 (SRY-box transcription factor 10): (decreased amount) WIK + MO1-sox10 ZDB-PUB-170411-2
- srebf2 (sterol regulatory element binding transcription factor 2): (decreased amount) srebf2<hmr8/hmr8> (AB) ZDB-PUB-190917-4
- stat5a (signal transducer and activator of transcription 5a): (decreased amount) stat5a<mdu022/mdu022> ZDB-PUB-230904-64; (decreased distribution) stat5a<mdu022/mdu022> ZDB-PUB-230331-45; (decreased amount) stat5a<mdu032/mdu032> ZDB-PUB-230904-64; 2 more
- supt5h (SPT5 homolog, DSIF elongation factor subunit): (T cell absent) supt5h<m806/m806> ZDB-PUB-160816-12
- tbx1 (T-box transcription factor 1): (aplastic) tbx1<tm208/tm208> ZDB-PUB-001017-2; (hypoplastic) AB + MO2-tbx1 ZDB-PUB-100614-24; (aplastic) AB + MO2-tbx1 ZDB-PUB-100614-24; 1 more
- tfap2a (transcription factor AP-2 alpha): (decreased amount) tfap2a<ts213/ts213> ZDB-PUB-170411-2
- tgfb3 (transforming growth factor, beta 3): (T cell absent) WT + MO2-tgfb3 ZDB-PUB-160809-6
- tgfbr2b (transforming growth factor beta receptor 2b): (T cell absent) WT + MO1-tgfbr2b ZDB-PUB-160809-6
- tnnt2a (troponin T type 2a (cardiac)): (decreased size) WT + MO1-tnnt2a ZDB-PUB-110823-3; (hematopoietic multipotent progenitor cell decreased amount) WT + MO1-tnnt2a ZDB-PUB-110823-3
- tnpo3 (transportin 3): (decreased amount) tnpo3<t22074/t22074> ZDB-PUB-161124-3; (T cell decreased amount) tnpo3<t22074/t22074>; fr101Tg ZDB-PUB-161124-3; (decreased amount) tnpo3<t22074/t22074>; fr101Tg ZDB-PUB-161124-3; 2 more
- top3a (DNA topoisomerase III alpha): (decreased size) top3a<t22406/t22406> (TU) ZDB-PUB-100719-44
- ubap1 (ubiquitin associated protein 1): (decreased amount) ubap1<fcc143Gt/fcc143Gt> ZDB-PUB-150715-18
- upf1 (UPF1 RNA helicase and ATPase): (decreased amount) upf1<t20450/t20450> ZDB-PUB-200624-5
- urb2 (URB2 ribosome biogenesis homolog): (absent) urb2<cq42/cq42> ZDB-PUB-180223-60
- wdr55 (WD repeat domain 55): (decreased size) wdr55<hi2786bTg/hi2786bTg> ZDB-PUB-080908-13
- wnt16 (wingless-type MMTV integration site family, member 16): (T cell absent) WT + MO1-wnt16 + MO2-wnt16 ZDB-PUB-110613-31
- yjefn3 (YjeF N-terminal domain containing 3): (decreased amount) yjefn3<hmr7/hmr7> (AB) ZDB-PUB-190917-4
- zap70 (zeta chain of T cell receptor associated protein kinase 70): (decreased size) zap70<y442/y442>; sd2Tg; y1Tg ZDB-PUB-160908-2
- zbtb11 (zinc finger and BTB domain containing 11): (T cell absent) zbtb11<gl11/gl11> ZDB-PUB-170407-2
- zbtb17 (zinc finger and BTB domain containing 17): (T cell decreased amount) TU + MO2-zbtb17 ZDB-PUB-170308-8; (lymphoid progenitor cell decreased amount) fr101Tg + MO1-zbtb17 ZDB-PUB-170308-8; (anatomical region absent) zbtb17<t20463/t20463> ZDB-PUB-170308-8; 3 more

Further genes annotated to more specific terms (2):
stn1, arpc1b
